# EGR4 (early growth response 4)

Organism: Homo sapiens
Source: ChEA3 tissue library, adipose
Content: genes co-expressed with the factor in samples of this tissue

Co-expressed genes (300):
RP11-630D6.1, IFNB1, AC136616.1, RP11-297L17.6, PPP4R4, PFKFB4, ISG15, AC008522.1, IFI6, CTC-273B12.7, GAPDHP25, SNRPEP4, RP11-445N18.3, SLC25A41, IQCJ-SCHIP1, ZNF209P, RP4-781L3.1, NEFM, CTD-3214H19.4, RP11-259P15.3, HNRNPA3P4, CA9, IFNL1, MRGPRX3, ASCL1,
RP11-78H18.2, LCE2A, COX6A1P2, FAM131C, IFITM8P, TGFBI, KCNK1, ATP2B3, NTNG2, RP11-550F7.1, RP11-193H5.2, PSD, PRKCG, RP11-1166P10.1, HMGB3P31, IFNL4, RP11-781E19.1, NPM1P2, SERPINE1, DSP, LY6E, BARHL1, GALNT6, PPFIA4, MTHFD2P5,
PAX4, GAS6, AC002519.6, RRAD, IGKV2OR2-1, IGKV2OR2-7, IGKV2OR2-7D, MFSD2A, CHD5, DNAJB5, RP11-298A10.2, LDHAP4, AC016831.6, RGMB, RP11-534L6.3, RP11-12A20.7, RP11-571E6.1, KRTAP1-5, TNPO1P3, RP6-204F4.2, CTB-158E9.2, ZDHHC20P4, RP11-5P18.10, LGI3, PPM1J,
RIOK3P1, SDAD1P2, RXFP1, ELL2P1, RP11-745I13.1, SEPHS2P1, TUBB4AP1, FKBP1C, DDX10P2, AC002056.3, P2RY10BP, PHB1P10, PNKDP1, PRSS21, MYT1, RP1-232L22__B.1, PLEKHB1, TUBB8P8, RP11-451F20.1, HNRNPLP2, PMEL, STAT1, ANO7, RP11-400K9.2, HSPE1P4,
RPL23AP43, HDGFP1, RP11-457K10.2, CKS1BP5, SLC26A9, SLC34A2, RP11-10F11.2, RP11-325P15.2, BLOC1S2P1, TUBBP6, AC004231.7, CLCF1, UBBP3, DUSP8P2, RANP1, PPP6R2P1, ACTG1P14, KCTD9P2, HOMER1, TYR, AC009506.2, RP11-252C24.2, PERM1, ATF4P1, ATF4P2,
RPL7AP6, IER3, MTHFD2P7, CCNJP1, RP13-644M16.1, KISS1R, GRK6P1, FIBCD1, FAM8A3P, P4HA2, MIX23P5, KRT8P18, ACTG1P9, CTD-2060F24.1, HK2P1, NF1P12, ABHD17C, COL2A1, SUB1P1, FAR1P1, ACTG1P17, RP11-301G21.1, ACTBP14, H2AC2P, TWF1P1,
RP11-69M1.4, RPL23AP61, SYT3, RAB6D, HNRNPA3P1, EFCAB14P1, SDC4P, CH17-12M21.1, EIF2S2P3, SOX14, RP11-23F23.3, POLR2MP1, PPP1R2P5, ZSWIM4, PPP2R2DP1, FOXD1, SLC4A1APP1, ELL2, CR1L, PTP4A1, CTD-2313D3.1, SLC2A1, ACTBP12, ANAPC10P1, NAP1L1P3,
RP11-8J9.5, RBM8B, RP1-4G17.5, RP11-796L2.1, MEX3C, RP11-74E24.2, MKRN4P, RAI14, CELSR3, ENTPD7, GAPDHP28, BTF3P10, RP11-73B8.2, RP11-629O4.1, AC005014.5, ACTR3P3, ENSAP1, SRF, RP11-159H3.1, H3-5, POTEKP, RPL7AP66, NPM1P46, RPS20P24, THAP12P1,
LAYN, SLC22A13, B3GNT2P1, RP11-613H2.2, RP11-618N24.1, PLEKHN1, CTD-3018O17.6, AC013399.3, KCNC3, VDAC3P1, GADD45A, CTC-512J14.7, TUBBP10, RP3-393P12.1, HNRNPA1P46, AC005795.1, CLIC1P1, RP11-392C20.1, SETP7, AC139143.2, TMEM63B, ACTBP2, JMJD6, POU3F2, NUCKS1P1,
USP8P1, POTEJ, PSMC1P8, HNRNPA1L3, CLK2P1, RP11-30P6.1, ITPRIP, RP11-549B18.3, CAP1P2, ACTBL2, AZIN2, BZW1P1, RP11-548K23.11, EIF1P7, CTD-2350C19.5, EIF4EP5, PPIAP9, APOA2, NIFKP6, RP11-636N17.1, EIF1P4, ACTBP11, AC113404.1, SOX10, UBE2D3P1,
RP11-314A15.2, PDCL3P7, KRT18P29, PDCD1LG2, ERO1A, HNRNPKP3, TENM2, RP11-529G21.3, NUCLEOLINP2, HMGA1P6, ENSAP2, RP11-574M7.2, VSTM2B, KRTAP2-3, RP11-482L11.1, EPS8L3, CLIC4P3, MAPRE1P1, BRAFP1, KRT8P45, IPO7P1, DNAJA1P3, AC073610.5, RPSAP53, SRPK2P1,
ACTG1P21, RP3-437C15.1, RP11-509M23.1, RPL21P24, SPATA31A5, RP11-1217F2.1, NUAK2, KRT8P10, ADH4, RP11-137N23.1, HERC6, NAP1L4P3, SHC1P2, ACTG1P11, ACTG1P2, TGIF1P1, HNRNPA1P43, RP11-417L14.1, SHC1P1, DNAJA1P5, NUS1P1, PTBP1P, EIF3EP1, HNRNPA1P56, EGR3
